# UDP-N-acetylglucosamine transferase complex

Organism: Canis lupus familiaris
Source: Gene Ontology annotations
Aspect: cellular component
Evidence codes: IBA biological aspect of ancestor; IEA electronic annotation

A multienzyme, heterooligomeric complex involved in dolichyl-linked oligosaccharide synthesis. In yeast the complex is composed of Alg7p, which catalyzes the first step (GlcNAc1-PP-Dol from dolichol-phosphate and UDP-GlcNAc), and Alg13p plus Alg14p, the catalytic and anchoring subunits respectively, which together catalyze the second step (GlcNAc2-PP-dolichol from GlcNAc1-PP-Dol and UDP-GlcNAc) of dolichyl-linked oligosaccharide synthesis.

Genes annotated directly (1):
- ALG14 (ALG14 UDP-N-acetylglucosaminyltransferase subunit): part of, IBA; IEA

Genes annotated directly: part of, IEA (4):
EXT1, HAS2, HAS3, UGT3A2

Identifier: GO:0043541
Parent terms: is a transferase complex, transferring phosphorus-containing groups; is a membrane protein complex; is a endoplasmic reticulum protein-containing complex; part of endoplasmic reticulum membrane
